PCGF2 (polycomb group ring finger 2)
Homo sapiens, ChEA3 tissue library, colon

Content: genes co-expressed with the factor in samples of this tissue

Co-expressed genes (300):
ATN1, CD81, TCEA2, ANP32B, CIZ1, MAP7D1, NYAP1, RAB3IL1, RASGEF1C, DBN1, SH3GL1, RPS16, ART5, YBX3, GLIS2, WASF1, MARK4, UBE2M, FABP4, MLLT1, P3H3, MYL2, SYN1, CCDC124, SNRPD2,
PTOV1, AC002985.3, ENTREP3, NSMCE1, TMEM151A, CUEDC2, MSANTD3-TMEFF1, MTCL3, VAT1, DRC11, ACTR1A, CTD-2510F5.6, GNB3, CATSPER3, MYL6B, TCF7L1, AP2M1, CTD-2026G22.1, IRX6, SMIM43, TMED1, HOXD8, INMT-MINDY4, ASIP, RP11-40G16.1,
PNLIPRP3, ANGPTL5, RP11-497J7.2, FAM50A, SAXO4, THPO, RP11-169K16.8, SUFU, SLN, CD276, HOXD3, CIDEA, SFTPD, KIF3C, CHURC1-FNTB, FOXP4, CDC27P2, SNCG, WBP2, GET3, ELFN1, COX7A1, ANKRD13B, DRC1, TMEM132A,
CTD-2616J11.11, DRC4, ATP6V0C, RP11-15K19.2, FGFR1, SLC2A4RG, RP3-369A17.6, PDRG1, GPX4, PALM, PTMS, CNTROB, RBAK-RBAKDN, CDO1, DCTN2, TRAPPC2L, SLC29A1, STK25, FNDC4, EHD2, CHST10, CASTOR1, NRBP1, CCDC178, OLFM3,
DLGAP4, GIT1, USP11, GTF2F1, ARHGAP23, MTSS2, KIF17, MARCHF10, ADAMTS7, TNNT3, SZRD1, TEAD2, PRMT1, RP11-343C2.11, PCDHGC3, MRPL17, SCYL1, RAP1A, PLOD1, KLC2, RADIL, FAM171A2, ERCC2, GALNT18, LAMB2,
RP11-793H13.10, EPHX1, PAF1, MEIS3, ARPC4-TTLL3, CNOT3, SHC1, CES1P1, FXYD6-FXYD2, SHANK3, NLGN2, ZDHHC1, PSD, TRIM8, TMEM39B, PKIG, UROD, PAM, PQBP1, CCDC136, MYL6, ZNF618, RPL28, CD5L, INTS9,
MAPK11, RTL8C, NAA80, SMARCA4, AHDC1, FAM219A, NT5DC2, SCN4A, NAT14, SPAG7, WIZ, SAE1, MPP2, ZMAT2, PPP1R12C, SCNN1D, ZDHHC8, HOMER3, BEX1, CASQ1, ERF, OSMR, RANGAP1, NR2F1, EBF3,
BEX3, CUTC, ATXN2L, TUBG1, ATOX1, ARHGAP33, GAP43, TLE6, TRAPPC1, FAM229B, ZNF222, CTF1, NOC4L, BCORL1, SLC5A7, ATP2A1, HFM1, EIF5B, CASC3, S100A6, NCOR2, CTSF, TUBB, SYN2, BST2,
ZNF833P, LDB1, CYB5R3, GKAP1, ZMYM3, AQP7P2, CCDC102A, PKN3, EGFL7, NECTIN2, B3GALNT1, DUSP26, ANO2, AQP7P3, MRPS15, GORASP2, RIPOR1, NRG2, PRKCSH, PLBD2, KANK3, SMARCD1, TUBB6, PCBP4, STX4,
EVI5L, RNF214, DBNDD1, LDB2, MFAP2, TAF6, RTF2, TTYH3, MIER2, FANCE, NUMBL, PPP1R3F, GARIN1B, PRRC2A, CNTNAP1, CTB-50L17.10, DDRGK1, HYI, FKBP10, CORO2B, PRPH, SELENON, RHBDD3, PSME3, FXR2,
C11orf68, RP11-599J14.2, MAPK12, VIT, SLC4A2, IGF2BP2, PDLIM7, ZNF205, GPS1, BEND5, RALYL, BAG6, GDI1, ITGB5, PTPRA, EBF4, LDLRAD3, TJAP1, SLC9B2, G6PD, FJX1, MLF2, CFAP61, EVC2, SGTA,
SCRN1, FARSA, EIF2B4, SNTA1, CDR2L, ZNF423, XAB2, PDE2A, SOX12, GRIK5, PLS3, DRP2, CHID1, C1orf54, CSNK1E, GDPD5, MEN1, TRIP10, STX1A, TSPAN4, TBC1D13, TFAP2E, APLP1, BOK, MDFI
